Gene list: SNG-M
Species: Homo sapiens
Database: Harmonizome dataset COSMIC Cell Line Gene Mutation Profiles
Set type: cell line
Association: gene-cell line associations by mutation of gene in cell line
Measurement: gene mutation by data aggregation

Genes (2487):
MMUT, DHODH, SRCAP, PLOD2, TRPV2, SQLE, FAM227A, DCBLD2, CPSF1, EIF4EBP2, GPR139, MRGPRX4, LYSMD2, NCOA3, ADGRB1, APEX1, CPLX2, VDAC2, CYP2F1, MACF1, HCFC1, GALNT2, DMTF1, TTF2, ZNG1A,
VN1R2, ADCY6, WRN, AMBRA1, LRRC8E, FOXI1, DCAF4, URB2, GP2, ZNF223, SLIT1, INTS6L, NME1-NME2, SECISBP2L, CDC14B, CD74, ARHGDIA, YBX1, ALG1, MTA1, PLK4, DNAH8, NDUFA1, LEMD1, REXO1,
SV2C, KLHL24, TMEM169, PRDM13, SSB, ZDBF2, KIF27, MGST2, KCNRG, KIF4B, ADGRG3, CAMK2A, AHCTF1, WHRN, ARHGAP35, CCDC81, RAB11FIP2, DRC2, FIGNL1, ITPRIPL1, CCDC59, TTC31, PRDM10, ERGIC3, FLNA,
OBSL1, CERS2, ECD, SALL3, UGT1A3, FERMT3, STAMBPL1, MESD, PLEKHM1, PPRC1, GRIA1, QRICH2, BCL2L13, EDN3, RESP18, CEP104, PAGE1, MYH9, ITGAM, GBF1, RGPD3, TMEM140, P3H3, GARIN4, B3GALNT1,
ZNF462, RAB4A, EIF2AK2, CHRDL1, SF3A3, MSLNL, FOXJ3, HSPA4L, STON2, SPATA31A6, BAIAP2L2, DDX51, PCDHA6, CROCC, NDUFA11, PHF20, GPRC5B, SEL1L3, ARMC10, GLIS1, TMEM43, ERVW-1, CACNA1C, AIM2, HKDC1,
TAS2R42, EFCAB5, ERMP1, RSPH9, CST9, ANKS6, SIM2, STC2, POLR1B, EMCN, PHKG1, SAMD9, RPL32P3, CNTN5, ARHGEF19, PARP10, TACO1, AVIL, MAPK7, CPN2, CDC37, CRYZL1, FCHO2, WWC3, PAK1IP1,
CENPI, DROSHA, PACC1, EPHA2, CDK5RAP1, PCDHGB3, RXFP1, DHX33, NEK9, RFXANK, UFSP2, AKTIP, CACNA1I, KMT5C, TAF12, AAK1, PPIB, MED16, OTUD5, ZBTB7A, TAF6, TSTD2, POTEC, CDC25C, UBAC2,
SRSF12, NECTIN2, CLOCK, DAPK1, USP11, ATP13A2, TMPPE, ABCA12, CAPRIN2, EHBP1L1, CNTNAP2, NOX1, PRPF40B, SELPLG, UNC5B, COL19A1, MESP2, PTX4, DNASE1L1, STIL, SAFB2, INPP5F, PLXNB1, GOLGA6C, CYP3A4,
ELK3, PROS1, ESYT1, KLK6, AP1G2, UTP14C, DNAH3, MAP3K6, VWF, FARSB, SMO, DDB1, RFX7, BEND3, TROAP, HYAL1, AGAP1, BANP, TMEM108, STYXL2, ZCRB1, HSD3B7, KANSL1, DHRS1, BTBD6,
L3MBTL2, GLRX3, DNAH17, POF1B, CCDC159, WASHC5, ZFP36L2, H3C1, HAAO, MMP28, PHC1P1, ZRSR2, ALDH1L1, OTP, TMEM139, YLPM1, ZNF169, MYH6, FCRL4, EIF3H, TMTC3, MTMR3, COLEC12, GTF3C5, GLUL,
GLB1, CPNE5, PPP2R5D, MTO1, AFF1, KRT27, EPB41L3, TNXB, IFT52, EPS8L1, SCAP, FAM20A, ZNF311, ULK1, SSTR2, ZMYND8, DHX57, DHX29, RAPGEF1, PES1, LMBRD2, TUFM, ALPK2, MUC5AC, VPS11,
SYCP1, PLEKHS1, USP35, CRB1, TLL2, MAST1, CHD3, SPTBN1, MTR, HEG1, ZSCAN20, MAPK8IP1, SYNGR1, RGS19, KHDC4, PI4KA, CCAR2, CDCP1, ERF, CCSAP, UNC5C, RASSF8, KRAS, KLK12, CNBD1,
RPS7, KRT75, STOM, ZNF253, SYNE3, SLC3A2, KNTC1, MCM9, UPF2, WWTR1, ZNF224, OAZ1, GOLGA2, HAS2, TEK, SCAMP4, ASB14, TMCO4, SLC2A13, PARS2, KRT12, DCP1A, ASB5, ESF1, MNMIP1,
GPR34, ITPR3, STK38L, HNRNPK, FREM3, NAV3, ECPAS, OR5P2, KCNH6, PANK3, SLCO1C1, PCDHB2, MRC2, EXOC3L1, ATM, MOS, B4GALNT3, RAB37, BSPRY, PI4K2B, TMEFF2, SLC4A3, SYNE2, ASXL3, CDH23,
RANBP6, NEO1, POLRMT, JADE1, SCN2A, SF3B3, ZNF668, PKD1L2, GRM4, DMXL1, SCN8A, DAGLA, IFT140, PTPRG, PIMREG, PSME4, TGFBR3, HEATR6, TDRD6, UGT1A5, RPL18A, KIRREL1, KCNJ12, MICB, PIM3,
OR6C65, FBF1, SGO2, ZNF805, STAP1, WNK1, GSTP1, TMEM200A, EEIG1, PDCD1, SSTR4, DOCK5, TG, SPATA13, CYP3A5, CACNA1E, SBF1, CDKN2AIP, SIGLEC1, PFKFB1, PLAC8, PAPLN, USP53, CNTRL, GAS2,
BRIP1, MYLK, PSMC4, TPRN, PRDM9, POTED, PLOD3, ZNF649, PAPPA, CCDC175, TET3, ACTN4, EYA1, NRXN3, CNN1, GRB2, PARD3B, YIPF3, HTR5A, PACRG, SALL4, KHK, DLG3, MBLAC2, ADAMTSL4,
DLGAP2, USP24, PKN1, PSG4, PDZD4, HSPA6, PDE6C, MRPL24, WBP4, CPD, MYH8, TCEANC, PLXNA4, EPG5, NSUN5, ZC3H13, CNTROB, GRIN1, VCF2, CKAP2, OVOL1, SCN3A, RNF185, GDPD3, LAMC1,
TNFSF15, ARHGEF10L, TLX2, ZNF395, ABCB11, TNFRSF12A, SPEN, MAGEC1, ZC3H7A, FTO, TMEM18, SGK1, STAB1, FBN2, DPYSL2, CHD9, CSTF2T, TCTN1, HERC5, HGF, ZNF329, SETD3, HEATR5B, PRRC2A, NAMPTP1,
SLC39A14, USP30, GOLGA6L2, ELL2, OAZ3, WDR11, COMMD8, GRIK4, CKAP5, NSD2, DOCK1, NOP14, STAT2, NUP62, DMRT2, RBL2, GRM8, ALG9, ZNF74, QRSL1, DISP3, PJA2, ADGRE2, GALNT5, OR10G4,
FAF2, DPYSL4, APBB1, ZNF135, KLHL15, CLDN18, NPAT, EDC4, FOXS1, MED15, ANO7, FOXL1, SEZ6L, PTPN6, ZGPAT, MUC5B, C1QC, CUX2, DISP1, F8, FGFR3, RABEPK, OTOA, CASK, CACUL1,
SLC9A9, HCN4, EFCAB8, NQO1, SFI1, XCR1, TRIM56, SNED1, MUC4, IFT54, FOXJ1, A2ML1, ARMCX6, TTN, DPPA4, OR5J2, SIN3A, NF2, PDZK1IP1, FES, ALDH2, POM121L4P, LMOD3, PSMD12, MMP27,
STIM2, FDXACB1, WWC1, GOLM1, CNOT6L, GDAP1, MMP9, TRUB2, DNAJC1, EPCAM, DDX25, MLIP, TEX9, WDR70, CPAP, KIF12, LRIT3, GOLGA6B, FAM185A, FMN2, PIK3CG, RBL1, ACTB, TRRAP, TRIM52,
PUM2, LAMA3, FNTB, SCIN, DHX30, CASQ1, NPHS1, CACNB4, SDK1, MMRN1, RHOBTB1, MSH6, GALNT14, CAP2, CABP2, TRPC7, GPR146, FABP1, FUT8, PRTG, PPP6R2, AASDHPPT, SPATA31D1, PCDHA7, LRRTM2,
PLCG1, AKAP6, TRANK1, POU5F1, CD68, OCRL, PDCD6, DIPK1B, NUP58, KIR3DL1, OSMR, TMLHE, CDKL4, NEB, GDF5, RPL35, ABCF3, HPCA, LIG4, LYST, UTP6, NCOA6, GARIN3, NAP1L1, ZNF423,
COL7A1, LGR4, NCLN, REG3G, CSTF2, PRKD2, FLT1, SLCO1A2, MARVELD2, SNX5, INHBA, RERGL, ATP2A3, TBX5, SH3GL1, CASKIN1, MVP, CCT2, ACSBG1, NFKB1, JAKMIP3, ABCB6, OR13D1, MRPS24, ZNF608,
FAT4, CEP97, SLC25A37, SLC49A4, NRG2, SHC1, CEP170B, PKDREJ, PDZD2, FKBP3, KNG1, BCR, PIK3CB, PECR, JMJD7, ZWINT, MAPK8IP2, MPP1, PXMP2, CCNDBP1, ADAM7, FHL3, ANGPT2, PDZRN4, MSANTD4,
SUGP1, TTBK1, NES, NCF2, MASP1, STMN3, CABYR, PIK3CA, CUL9, MYO18B, IGF2BP2, KDR, NCOA1, CEP112, DSCAML1, KIF5B, CHCHD3, SHCBP1L, ZNF486, SASH1, CHRM3, NPAS3, USP48, FKBP4, PAN3,
PSMD10, TTLL12, TNNI2, PRKAR1B, LYPD5, SEMA3E, TRIM41, HAS3, ESRRA, FBRS, DLG2, CCDC14, SV2A, DCLRE1C, CHD2, KLRK1, RSBN1, FAM187B, STAB2, IFNA13, ENAM, C1R, KEL, PRSS38, FNIP1,
KDM5A, IL17RD, RGS17, ZNF827, UNC80, ZNF484, FAM13B, UPP1, ITSN1, TIAM2, CAPS2, SH2B1, GFOD1, MS4A6A, DMAP1, NCOA2, ACAA1, THRB, IGFN1, MYO3A, HSPG2, MS4A2, HYCC1, ST6GAL2, AMPD3,
NEDD4L, FCRL5, IFT172, NARS2, MYOM3, TELO2, CALB2, SH2B3, SNCAIP, MAP4K1, PAAF1, ERAL1, DHX8, MYOM2, LTBP3, FAT2, MASTL, ADAD2, TCTN2, CACNG7, CMTR1, WNT8A, OR5AS1, SLC16A3, ZNF839,
FLG, MAGEB6, MYH2, SPAG4, ZMYM1, KLHDC10, CTR9, DNAH2, FBXO31, ANKRD31, PIH1D1, EPRS1, ABCB10, AGBL2, ST18, SLC23A1, FLRT1, CACNA1B, CCDC89, PRSS36, DNAJA2, HOXA1, GRIP2, KLHDC8A, TSKS,
CNNM1, LLGL1, HRNR, AK2, MAPKBP1, ZNF334, DUSP6, DNMBP, TRPC5, ITIH6, SPP2, ACOT7, PCYT1B, ZNF66, PDE4A, IFT74, TRIM49C, EP400, DMAC2L, COP1, IL1RAP, PDIA4, IGHMBP2, NOSIP, RASAL1,
COL4A3, CACNA1D, MROH1, TM9SF2, TOPBP1, SLC4A10, DDX3X, CDHR2, GUCY2C, TLR2, TRIM66, SLC9A4, INSYN2B, PTPRF, CCSER2, SLC12A8, KIFC2, MS4A15, BCL9, MAPK15, MOCS3, SLC2A5, PLK2, NBPF9, DENND4C,
HS3ST3B1, TBXT, RETREG3, CASC3, SLC46A1, EPB42, JMJD7-PLA2G4B, ARHGAP15, HIP1R, SF3B2, AFP, CAMSAP1, TOP3B, CTCF, CAPN6, GPBP1, PEAR1, SDHA, PCDHA13, NDUFB8, CHTF18, FCER2, POGK, RUNDC3A, ETV4,
CAMK2G, SCTR, OR9G4, PTPN23, FLT4, PELP1, APOH, INTS1, DUSP8, NLRP6, PTPRR, RHCE, ATP9A, CES4A, GRIK2, DRC11, ERC1, PSMC1, IL17RC, CNTNAP3, SLC22A14, ITGB1BP2, OSBPL7, WNT4, WDR90,
FZD5, ATOX1, LDLR, RBM42, CUL5, SPATA2L, ARID2, GUCY1A1, BRAF, SNAPC4, ABCC5, RDM1, EEA1, ROBO2, CNTNAP5, DIP2A, HOOK2, ZMYM6, TNFAIP3, SEPTIN14, PRKAG2, ARHGAP25, ZNF133, VPS13B, LILRB4,
LPCAT2, TSC1, CARMIL1, FAABTP, ITGAD, CENPL, NUP214, KLC1, KCNB2, ABCA13, SEC31B, POU3F4, KIAA0825, ATP11B, IL16, KIAA1217, CASQ2, NPLOC4, CEMIP2, METTL22, ZBTB41, MUC12, PHF13, PLCB4, MYRIP,
ZNF454, MLST8, KLF2, GREM2, DNMT3A, DIP2B, TCOF1, IGSF9, THADA, GNL3, VGLL3, HCAR1, INTS5, COPA, LYPLA2, NCBP2, MYL12A, ATP12A, MYOM1, CLASP1, GATA6, NOTCH4, LCLAT1, SSTR1, NHLRC1,
BFSP1, TECPR2, TBC1D2B, TMEM14EP, OR4C13, PTP4A2, MTREX, ACE2, ADAMTS20, MDN1, GOLGB1, NTN5, MRPL47, RAD50, APBB3, MYB, BAZ2A, WDR76, SLC6A19, CLN3, DCAF12, SP100, MEOX2, SPATA31D4, ARHGEF10,
TCERG1, GMPS, ERCC6, RASGEF1C, DEFB112, TNR, CDH3, RB1, GPR31, NPEPPS, COBL, UBR4, TMX1, RYR1, GCKR, CNDP1, DHX9, PHF24, FCGBP, ZNF28, ANGEL2, ADAMTS17, SLC44A3, ELF3, GUCY2F,
COL6A3, LONP1, DEFB125, COX11, NUTM2B, ANKRD27, POLQ, OR4D9, CSPG4, ACOXL, DOCK8, ATP10A, REST, PXN, SLC35G5, CIITA, SACK1F, HS3ST3A1, CFHR5, LCMT2, INTS7, STARD8, WARS1, BRSK2, ACSM2A,
ASH1L, DIP2C, ZNF142, AHSA1, TRIM7, VAC14, KIAA1671, GNPDA1, KRT25, PCGF3, ATAD2B, USO1, TAOK2, PQBP1, HNRNPA3, IER5L, MAMDC4, STON1-GTF2A1L, HIVEP2, PCDHB16, TNRC6C, MYORG, ECE1, COX10, SPAG1,
NAA11, HMGCL, SLC24A1, RHEBL1, MYH7B, B3GALT4, PTPRD, SLC5A11, MAPK10, FMNL3, ELAVL3, ANKRD35, GLP1R, CLIP1, PCDHB14, LSM10, FAHD1, SS18L1, GNA15, CYP2D6, WWP2, MEGF8, H1-4, SCLT1, TWF2,
PLEC, TUBA3D, SBK2, ANO1, TXNDC11, R3HDM2, KIFC1, WLS, HYOU1, CNKSR2, NT5C1B, OR5B17, MAGT1, ZFYVE19, KDM2A, RAPGEF5, CAMSAP3, PARD3, EWSR1, RYR3, KCNAB1, COL27A1, DLEC1, PLEKHA1, PPIL2,
TBCD, TTC33, EEF1G, GNPNAT1, LINGO4, CDKL2, PCYT2, ZCCHC8, OPTC, DZIP1L, CD34, CCDC144CP, GAA, SLC17A5, FANCG, GUCY1B1, RAP1GAP, PAK4, AVPR1B, ATP10B, CIAPIN1, BACE2, ACOD1, VPS35, ANKLE2,
OLFM3, FAM120A, CCDC134, SMG7, TANGO6, BCKDHB, POLE2, TNFRSF19, KIAA1210, SMG1, KY, PROX2, PODN, BPIFC, SLC12A2, MBOAT4, SCYL1, PCBP4, UNC13D, MAP2K3, PCNT, DCUN1D4, OR2A12, TRAPPC8, MYO3B,
TBC1D1, GEMIN4, NOLC1, KLHL9, RBP5, KCNG2, KLHL36, WTAP, MYO18A, GAS2L1, ABCA7, HNRNPR, NAT9, GIGYF1, TXLNB, DDX49, BLTP1, FITM1, KTN1, FOS, GPR132, LSS, SMOC2, FNBP1, EPHB2,
KDM6B, DENND6B, TBX22, MAN1A2, CD163, BORCS8-MEF2B, RNF181, NRG3, PHLDB2, SCYL2, SERHL2, MOB3A, YDJC, SLITRK2, CENPW, NLGN1, TRPM6, RASA4, CKAP2L, SPECC1, TRAPPC12, NDRG2, TBC1D21, FAT3, PLCB3,
CCIN, GIMAP7, TBL3, ZNF287, TSHZ1, TOE1, CCT6A, DUSP16, SYT15, PTPRB, PGAP6, ASPN, ICE1, PHPT1, ZNF429, ATP8B3, TP63, RPS15A, N4BP2, PRKACG, ADGRL3, NLRP13, AMOTL1, SSPN, RRP1,
ITGA3, DSCAM, KMT2A, ADA, KIF9, PCNX1, PLCH2, HOXB3, PIEZO1, CHIC1, RPUSD1, GPR179, GNAT1, CELSR2, H2BC17, SLC12A9, PROX1, SLC16A7, KLHL32, SCARA5, OR10R2, RELA, SYVN1, APOBEC2, WASHC4,
PLXNC1, ZNF394, INO80D, TNS2, GTF2I, MON1A, SLC60A2, TMCO6, GRIK5, DPRX, POM121, TESK1, MAPK4, CDK5, UBA2, IL4R, BICRAL, MTMR11, SPDL1, PRKACB, PARP8, CFP, MPRIP, CFL1, RAB12,
UBQLN2, PKD1, ARHGAP17, ARHGAP29, OLAH, NDUFB10, SLC7A2, MYH1, MAPK3, KDM4D, NLRP3, POU6F2, CEP95, UNC93B6, ARK2C, TESK2, DYNC1I1, TRPM1, NOVA2, CUL4B, TNRC18, PATZ1, GTF2H3, KDM2B, MYO9B,
ZNF264, SHF, GREB1, ZFHX2, GSX2, AQR, CCDC18, KCNC1, CHD4, THBS3, IL6R, PTPRE, MGRN1, CACNA2D3, MSH2, ZC3H3, SLC47A2, SLC25A42, NCK1, TPRG1, SCN4A, FOLH1, CSDE1, NDUFS1, IKZF5,
FANCB, ADIPOR2, IGFBP6, ABCD2, TNN, INSM1, ACOT9, ZNF460, DST, ABLIM3, ASPDH, TPRX1, CRAT, LY75, OR1A1, LPP, LARP1, ARID1A, CLCA2, PRSS12, KCTD10, REG3A, ZNF419, FHL1, KIAA0319,
LMTK2, GGN, B4GALT2, MAST4, ATRX, FCGR1A, TRAPPC2, FUBP3, RSPH10B2, GON4L, TRIM49B, KLHDC7A, HMCN1, LYZL6, USP32, TCF4, GYS1, SMARCAD1, AK7, PDLIM3, EPHA5, DDX60, EVL, COL24A1, CLDN5,
SETD4, TMPRSS11B, SZT2, ZNF587, SYF2, FAM161B, PELI3, FOXR2, DNAH11, APCDD1, ZNF275, PABPC1L, CEP131, CHRDL2, GPR135, LRP2, INTS2, TENM2, MAP2, CDC42BPA, TBCB, CYP2B6, USP44, KRABD3, ZC3H18,
AKAP13, ABCA2, SCARB1, CAPZA1, ING1, SETD5, SCAPER, GOLT1A, MUC3A, GPR119, DUOX1, SPHAR, PPP2R2B, ZMAT1, USP28, ABCB8, PALB2, PLA2G4A, GLG1, COG8, SNRNP40, MEGF10, OPLAH, THUMPD3, ZNF701,
CRISPLD2, HEATR5A, FAM184A, ZC3H12B, FLNB, GFRA1, UBE2O, SI, SEMA4G, ZFP2, ZCCHC14, SCAI, XRCC2, MEGF9, PTPRN, PRDM8, ARMC9, ETS2, CTSS, MGAT5, ARMCX2, UBXN7, ITGB4, NLRC5, SIPA1,
WDR87, KIAA0753, PLCB1, LUZP1, STK10, OTUD4, CLCNKB, SYNPO, KLHL25, CHRNB1, TMCO1, WDR6, MRPL46, PANK1, RIMS1, ABHD12, HSP90AB1, PCLAF, ELMOD1, TTLL6, MICAL2, ECE2, OR5T2, EIF4A1, WBP1,
PDX1, OR8B2, ZACN, RFPL4A, E2F8, NSMF, KCNJ1, FREM1, TOLLIP, PCOLCE2, KIF13A, CSK, CNNM4, TMEM225, NIT2, LGALS9B, CCDC191, GRIP1, KIF1C, SYT10, DNAH5, MEF2B, DYRK1A, AMER3, STOML1,
URB1, HS1BP3, GTPBP3, PHF14, BRD1, SYTL3, ATP6V1A, SHMT2, TGIF2LX, NSD1, RTL5, TRIM27, ZNF521, P2RX2, EML5, ZNF644, MAP7D1, XIRP2, KMT2D, HGS, CRADD, ACAT1, NACA, SSBP1, GNE,
CAST, HAP1, ADCY10, PEX5, GPALPP1, OR6K3, LRRC20, RBM22, AHDC1, HHAT, SPEG, MYO16, MCTP1, SOX30, BCAR1, DAG1, CAMTA1, GPI, EPPK1, HYDIN, TMEM201, FXR1, CTNNB1, DUSP18, MAP1A,
LAMA5, NHSL2, CYP4F2, SLF2, CACNA1G, CD93, LILRB2, CIPC, ACVR1C, BRPF1, ABAT, NDE1, GOLGA8F, GCOM1, NUMBL, MARCHF8, DIAPH3, VN1R4, HERC2, SCNN1D, SPOCK3, CERT1, MROH2B, ANKRD52, BTN2A1,
SEMA6B, MICAL3, SPIDR, ABTB3, CLCN7, CCDC15, LPA, CSRNP3, WFS1, NOD2, UROD, ATP13A1, PABPC1, SORT1, ASAP2, OR1K1, BRD7, GPRC6A, CDKN2C, TBC1D22B, CYP11B1, IFI27L2, MVB12B, KATNIP, PFKL,
PKN2, GDF10, CCDC82, ZNF619, SNX18, TSPAN32, TFAP2E, SACK1D, FER, ZNF319, DLGAP4, NLRX1, ACE, ST6GAL1, GPR61, TMEM131L, BAIAP2L1, ITGA5, UHRF2, GJD4, RBM5, BANK1, RP1, ZNF841, WDR93,
NHLH1, TOR1AIP1, ALKBH2, LRPAP1, MICU2, SCN11A, FLII, EIF3M, KCNQ1, MAML3, GSTM4, ZNF418, PDCL2, MAGEB5, MRPS10, NKTR, NPR2, TRIM5, LRRC19, PGBD3, IFT81, KCNN4, CLCNKA, UBE2D1, CYB5R1,
DMRTB1, MAGEA12, RIMS2, MYBPC2, COQ8B, MRAP, ADAM30, ZBTB9, CYP21A2, OR5D3, WDR3, MRPS18C, SULT6B1, SORL1, SPSB2, ANO6, FAM221B, HELZ, PLEKHG5, MCM10, RPL24, CYP1B1, TBC1D8B, ATP9B, BIRC6,
MPPED1, ZNF154, BAHCC1, TNRC6B, EIF2D, FCHO1, FAM193A, HDAC10, FRMPD4, LMNA, LYPD2, APBA3, FCRLA, ROS1, KCNK3, TRPM5, ALOX12B, DTNA, TINAG, OBSCN, LARP4B, LRRC52, TLR8, SOX13, DCHS1,
ADNP2, SF3B4, PAX3, SFPQ, AP1G1, ANGPTL6, AGT, PALD1, PYROXD2, P2RX4, ABI3BP, DDR2, MAPKAPK2, TEC, TGFB1I1, ASB4, DDX1, CEL, ASAP3, EPHA8, MEN1, TMED5, SLAMF9, CLPB, SLC12A4,
B3GALNT2, IBA57, ADAMTS13, AKAP12, PPP2R5E, CST1, SPAG11B, PDZD9, SLC26A11, AHNAK2, PLA2G4F, SH3TC1, MRPS18B, KIF18B, SMARCA2, IL33R, GTF2IRD1, TRAM1, CHGA, ETS1, USH2A, DOCK10, ALPK3, CRYGA, MUC17,
ADCY4, CFHR1, CCDC30, PARL, FGR, LRRC42, ITPRID2, CLNK, PLTP, RAB3IP, NID2, CCM2, B2M, IFFO1, PCF11, ANXA13, MEFV, PANK4, CASP1, TCL1A, CLDN25, AMBP, DOCK7, NKX2-6, IRF2BP1,
ASH2L, EIF4B, FXYD3, ANKRD30B, INO80, UBE2SP2, COX15, NPHP3, DNAH7, ZNF248, ABL2, VWDE, SMARCA4, IGF1R, CCNL1, SCN9A, BTN3A3, COL12A1, APOBEC3F, TMEM130, LIMD1, NPC1, CELF4, PLBD2, CELSR1,
CCDC40, KIF7, ATP2C2, METTL2A, CCDC73, PCDHA2, PLEKHH2, LHCGR, TMX4, PTPN13, CASZ1, AFDN, TOP1MT, RPS6KA5, PPP6R3, KIF21B, INPP4A, DERL2, TBX4, KLF4, MAGI1, TNC, MLLT6, CARD11, SYN2,
SPINK8, HADHB, LAMC3, CCDC137, MAP3K4, ADNP, NUP93, CHKA, ACAN, DFFB, DIRAS2, KCNA1, IRS1, PNISR, BDP1, FAM135B, NLRP7, SLC2A9, ATG9A, ATG7, ARHGAP45, FGFR4, RFC3, LRRC37A3, ZNF282,
FREM2, INTS14, ZNF415, ZNF112, CREBBP, PER2, ATRIP, CAPN14, TUBB3, GAREM1, FRAS1, YTHDC2, LRP3, ZNF213, MECP2, PACS2, CASP12, PKP1, INCENP, CTU1, BRMS1, NMUR2, ELOVL2, PPP1R3A, KDM6A,
BRSK1, LCNL1, RIT1, MIS18BP1, MTG1, LOXHD1, USP18, ALG13, WDFY2, GMPPB, SLC4A5, NRXN1, WDR72, UBALD2, KLF3, CEBPE, BRWD3, CR1L, CSMD3, CD82, MRE11, RHOXF2, HIP1, BEAN1, NCAPD3,
ORC4, FCRLB, TRADD, PRH2, DEPDC4, KAT8, WDR74, NHLRC2, GPATCH8, CXCL5, DBF4, SAFB, SHCBP1, TEP1, GNL2, PABIR2, ZNF236, DENND1B, GRM2, IQCE, PRAMEF1, ZNF416, RPL22, SQSTM1, COL2A1,
ZNF518A, DCAF8L1, MVB12A, LRP1B, CADPS, LFNG, CYLC1, INO80C, ACOT2, IGSF10, RTN2, VPS13A, FGA, PLXNB3, RRAGA, SLC7A4, TP53BP1, ADGRB2, ALMS1, GSE1, ZNF41, PAPPA2, FOXD2, ZNF667, DDHD1,
EEF2, TTC7A, SPARC, MTCL2, HTATSF1, EYS, CNOT2, XAB2, MUC2, GZF1, IPCEF1, ZNF585B, RIPK2, FRMPD1, TAGLN3, OSBP, NUMA1, NUP160, PPT1, ZNF407, UNC45B, SIX5, ALS2CL, MAPK8IP3, CYP11B2,
MADD, TPI1, TEX10, KLHDC4, TRIOBP, EML3, DUS3L, DHX38, UTP14A, FAM117B, RFC1, ADGRG7, METTL2B, TATDN3, LEFTY2, FMNL2, AP1S1, ADAR, SLC45A1, WDR82, DRAM2, EPHB3, SPATA6L, GUSB, FAM167A,
OLFM4, SLC10A6, CYP8B1, SLC25A19, CLASP2, EPS8L3, GRK3, PAGE2, ELAPOR2, RUNX2, MEAK7, PRMT2, B4GALT6, JARID2, HASPIN, NOTCH2, PCDH1, GNAT3, ZNF85, SLC12A7, GABRG3, DNAI7, LPIN2, WDR91, DCTN1,
AFAP1, CCT8L2, RP1L1, KLF8, FCRL6, STIP1, TEX14, ZNF500, SDF4, CFAP74, TCF20, RPGR, MYH15, F2, MAP10, ARSJ, CTNS, LGSN, FANCF, HCRTR1, UTS2, ARID4A, HOXB13, SNRPD2, PCDHA4,
EXOC4, LZTS1, TAF7L, ADAM28, ACER1, PAX2, ZSCAN32, ADAM2, AFG1L, SPMAP2, NOS3, DNAH1, LINS1, OR10A5, NBAS, SIDT1, ADGRD2, OR51G1, UIMC1, REV3L, UBAP2, EPHX4, RELN, FRYL, CDR2,
NFATC1, ADAM11, OR5K3, ZBTB7B, PHF2, NFX1, SPECC1L, ZNF711, IRF8, ADORA3, PCNX2, DDX39A, TP53BP2, BAAT, MIIP, PCDHGA6, SIAH2, TAS1R3, VIT, ZSCAN9, ADAMTS10, CCNH, DAZAP1, BOD1L1, RNF20,
HEPH, MICAL1, ZDHHC18, RASAL3, NDN, SRPX2, GNA14, TLR4, TH, KIF11, TFDP2, BRD3, DCAF8, TKTL1, ODAD4, PCNX3, ZNF14, MEF2C, PHTF1, DGKE, FAM149B1, E2F1, NACAD, ATG2A, C1QTNF7,
HERC4, CHD7, RNF217, FBXO30, CATSPER1, MUC3B, PLAT, CCDC149, WDFY3, SPOCK1, MUC19, ZNF697, ABCG1, IL15RA, ICAM4, ZNF835, PRKAG3, TRIO, HLA-C, PCSK7, PPP3CB, PSMB8, MLKL, NDST4, VAMP2,
UNC13A, NYNRIN, ATP2B4, PDE3B, VSIG2, BSCL2, ITIH4, JAKMIP1, ASIC4, SETDB1, SPINT1, RNF123, PKD1L3, TNKS2, MYO7A, ITIH1, H6PD, HNRNPA2B1, IFNB1, PFKP, RYR2, CEP290, SIGLEC10, ZC3H12A, CDH4,
AIFM3, AOC2, PLOD1, POLE, GIN1, MIX23, CBS, SHANK2, ADGRG4, PTCH2, ZMIZ2, ARFRP1, MEX3D, GCC2, MYO10, SNX29, NUP43, GOLGA3, MRPL22, BPHL, ACAD10, SERINC4, WNT7B, AKAP9, DMRT3,
PLCG2, RASD2, FAF1, F11, ASL, HTRA1, UBR2, YIPF2, PAQR7, ALAS1, KCNJ9, LRRK2, ARHGEF25, ZNF880, NEDD1, GPCPD1, RPS6KB1, ADORA2A, BAZ2B, SLFN13, JPH1, FBRSL1, ARHGAP42, ACADVL, TNNI3K,
DEDD2, ASB2, VDR, CALHM2, CFAP92, TJP3, CCDC88B, RUNX1T1, HBP1, RNF169, HDAC11, CGN, BOC, HDGF, ENDOD1, BIRC3, VPS8, ANGEL1, PCDHB11, BCL11B, EP300, VARS2, PKN3, TASOR, ZDHHC8,
TCAF2, HIPK1, PBRM1, ZFYVE28, LRRN4CL, ATP1B3, DCC, FGF2, CHRD, DEGS2, PEX6, FASLG, NUP85, GPRIN1, CLDND1, EPB41, MED1, POLR2I, BCORL1, STOX1, UGGT1, GAPDH, CAPN1, GPR12, CTSC,
PRR5, VWA3B, ZC3H4, KMT5A, ARHGAP12, GPATCH2L, SESN3, PRKN, SLC5A6, OR8B3, SMC2, QSER1, MFSD6, CTNND1, PREB, KRT35, INSM2, CTXN3, RPTOR, TTLL11, AP1M1, SDC2, ZNF514, PRKDC, ZNF618,
PLA2G2C, MARS2, PARG, PCDHGA3, OR10T2, SRGAP1, CCPG1, PCDHA8, ARF5, RPRD2, GFM1, ZNRF3, CERS5, OR11H4, SLC4A2, PLA2R1, BRPF3, NAPSA, OR11G2, UBQLN3, DPF1, ISLR2, LTK, RERE, COL11A2,
CCNL2, EHD2, KRTAP5-2, MTMR8, CAPN15, SLC26A7, AGBL5, BCOR, SPAG17, PIWIL4, PLXNA2, CDK13, FBLIM1, MKS1, RPF1, ZNF358, PLB1, RBBP7, DPP3, SNRNP70, RASGEF1A, PAGE3, MADCAM1, WASF3, RGL2,
DNAH10, NLRP2, SMTNL2, BTBD7, FTH1P19, SH3BP4, MTERF1, ATP6V0A2, PCDHB6, ZNF804A, CCDC57, GNAI2, NAA35, ATP2A1, CTDSPL2, OTUD7A, FBXO2, CDC42BPB, PAPSS1, CLEC14A, SP4, SEMA6D, HHEX, RIPOR1, CIRBP,
ATG4D, NDEL1, GPRASP1, FN1, PIGP, SPHKAP, LIPG, RPLP1, IL33, B4GALNT4, MAP2K1, HAVCR2, PTEN, TRIM50, PLSCR2, ZSCAN5A, HIVEP1, SIM1, CANX, FRY, ARAP1, RANBP2, TMPRSS9, HDAC4, ENHO,
ZNF93, DEFB136, ARL4C, UBR5, YJU2B, PGAM5, ZFYVE1, MCTP2, RHPN1, STAR, TTC28, TDRD5, TLN2, SPTLC2, LRIT2, RAI1, MCAT, MX2, SYNE1, SVIL, HUWE1, RBBP6, MYO15A, IDE, FHAD1,
HM13, DICER1, SPTB, CCDC69, ZDHHC7, ZNF44, LARP1B, BMP7, RRP12, SPOCD1, KCNK5, BGN, TTLL10, PRP4K, PSMD5, ASCC3, ELSPBP1, CHPF2, PCLO, SUSD1, CABIN1, DNMT3B, MYH7, DNER, PFKM,
FBH1, GSTCD, GIMAP8, LONRF3, NIN, RSBN1L, SH2D7, TNKS, ERAP1, GTF3C1, MED13L, METTL6
